Gene set: PC(20:2(11Z,14Z)/16:0)
Species: Homo sapiens
Database: Harmonizome dataset HMDB Metabolites of Enzymes
Link: http://www.hmdb.ca/metabolites/HMDB08331
Set type: metabolite
Association: protein-metabolite associations by manual literature curation
Measurement: association by literature curation

Genes (77):
- ABCB4 (ATP binding cassette subfamily B member 4)
- APOA5 (apolipoprotein A5)
- ARFGAP1 (ARF GTPase activating protein 1)
- ATP10A (ATPase phospholipid transporting 10A (putative))
- ATP10B (ATPase phospholipid transporting 10B (putative))
- ATP10D (ATPase phospholipid transporting 10D (putative))
- ATP11A (ATPase phospholipid transporting 11A)
- ATP11B (ATPase phospholipid transporting 11B (putative))
- ATP11C (ATPase phospholipid transporting 11C (ATP11C blood group))
- ATP8A1 (ATPase phospholipid transporting 8A1)
- ATP8A2 (ATPase phospholipid transporting 8A2)
- ATP8B1 (ATPase phospholipid transporting 8B1)
- ATP8B2 (ATPase phospholipid transporting 8B2)
- ATP8B3 (ATPase phospholipid transporting 8B3)
- ATP8B4 (ATPase phospholipid transporting 8B4 (putative))
- ATP9A (ATPase phospholipid transporting 9A)
- BDH1 (3-hydroxybutyrate dehydrogenase 1)
- CEPT1 (choline/ethanolamine phosphotransferase 1)
- CHKA (choline kinase alpha)
- CHPT1 (choline phosphotransferase 1)
- CLC (Charcot-Leyden crystal galectin)
- LCAT (lecithin-cholesterol acyltransferase)
- LPCAT1 (lysophosphatidylcholine acyltransferase 1)
- LPCAT2 (lysophosphatidylcholine acyltransferase 2)
- LPCAT3 (lysophosphatidylcholine acyltransferase 3)
- LRAT (lecithin retinol acyltransferase)
- LYPLA1 (lysophospholipase 1)
- LYPLA2 (lysophospholipase 2)
- MOGAT2 (monoacylglycerol O-acyltransferase 2)
- PCTP (phosphatidylcholine transfer protein)
- PCYT1A (phosphate cytidylyltransferase 1A, choline)
- PCYT1B (phosphate cytidylyltransferase 1B, choline)
- PEBP1 (phosphatidylethanolamine binding protein 1)
- PEBP4 (phosphatidylethanolamine binding protein 4)
- PEMT (phosphatidylethanolamine N-methyltransferase)
- PITPNA (phosphatidylinositol transfer protein alpha)
- PITPNB (phosphatidylinositol transfer protein beta)
- PITPNM1 (phosphatidylinositol transfer protein membrane associated 1)
- PITPNM2 (phosphatidylinositol transfer protein membrane associated 2)
- PITPNM3 (PITPNM family member 3)
- PLA2G10 (phospholipase A2 group X)
- PLA2G12A (phospholipase A2 group XIIA)
- PLA2G12B (phospholipase A2 group XIIB)
- PLA2G15 (phospholipase A2 group XV)
- PLA2G1B (phospholipase A2 group IB)
- PLA2G2A (phospholipase A2 group IIA)
- PLA2G2C (phospholipase A2 group IIC)
- PLA2G2D (phospholipase A2 group IID)
- PLA2G2E (phospholipase A2 group IIE)
- PLA2G2F (phospholipase A2 group IIF)
- PLA2G3 (phospholipase A2 group III)
- PLA2G4A (phospholipase A2 group IVA)
- PLA2G4B (phospholipase A2 group IVB)
- PLA2G4C (phospholipase A2 group IVC)
- PLA2G4D (phospholipase A2 group IVD)
- PLA2G4E (phospholipase A2 group IVE)
- PLA2G4F (phospholipase A2 group IVF)
- PLA2G5 (phospholipase A2 group V)
- PLA2G6 (phospholipase A2 group VI)
- PLB1 (phospholipase B1)
- PLCD3 (phospholipase C delta 3)
- PLD1 (phospholipase D1)
- PLD2 (phospholipase D2)
- PLD3 (phospholipase D family member 3)
- PLD4 (phospholipase D family member 4)
- PLD6 (phospholipase D family member 6)
- PLSCR1 (phospholipid scramblase 1)
- PLSCR2 (phospholipid scramblase 2)
- PLSCR3 (phospholipid scramblase 3)
- PLSCR4 (phospholipid scramblase 4)
- PLSCR5 (phospholipid scramblase family member 5)
- PLTP (phospholipid transfer protein)
- PNPLA6 (patatin like domain 6, lysophospholipase)
- PTDSS1 (phosphatidylserine synthase 1)
- SCGB1A1 (secretoglobin family 1A member 1)
- SGMS1 (sphingomyelin synthase 1)
- SGMS2 (sphingomyelin synthase 2)
